Gene set: regulation of gene expression (GO:0010468)
Species: Caenorhabditis elegans
Database: WormEnrichr library Coexpression Predicted GO Biological Process 2018
Set type: genes predicted for the term from their co-expression with genes already linked to it

Genes (123):
vab-1, set-16, sax-2, unc-40, rpm-1, dpy-27, prp-8, mtm-3, syg-1, csk-1, bug-1, nurf-1, sdc-3, trr-1, snx-27, unc-26, ebax-1, daf-2, lgl-1, let-765, lrp-2, daf-1, sop-2, mcd-1, taf-1,
let-526, elks-1, mep-1, ubr-5, pac-1, unc-33, dpy-28, efn-4, set-26, cdh-4, jmjd-2, cbp-1, tol-1, hecd-1, rbr-2, hmr-1, sax-3, cnt-2, ldb-1, ceh-44, epg-7, daf-19, pkn-1, soap-1, chd-3,
wnk-1, src-1, sma-9, let-711, snrp-200, cls-3, mrck-1, jac-1, spat-3, syd-1, pbrm-1, sdc-1, ama-1, pqe-1, osm-1, lin-17, crb-1, sax-7, smk-1, top-2, sur-2, lin-13, egl-27, atm-1, ssl-1,
unc-73, lrch-1, xpo-1, vps-50, sup-26, syd-2, sup-37, afd-1, tam-1, sea-2, dpy-22, nsy-1, zag-1, ogt-1, cam-1, emb-5, lrk-1, sam-10, sma-1, lin-59, zfp-1, madd-2, lsy-12, zoo-1, spc-1,
cdc-25.2, ten-1, daf-3, mab-20, aat-3, ptp-3, mec-8, magi-1, unc-70, gei-4, syg-2, unc-34, gex-2, let-418, plx-2, unc-2, F47G4.4, tlk-1, plx-1, coh-1, myrf-2, unc-44, sor-1
